Compounds and their targets, Probes & Drugs
Organism: Homo sapiens

PD007690: F2 (biochemical pActivity 7.85)
WAY-358793: F2 (biochemical pActivity 7.86); TGR (biochemical pActivity 4.5)
PD219091: F2 (biochemical pActivity 7.96)
SEGATROXABAN: F2 (biochemical pActivity 8.1); F10 (biochemical pActivity 9.0)
JNJ-6368661: F2 (biochemical pActivity 8.11)
BMS-986120: F2 (biochemical pActivity 8.12); F2RL3 (antagonist; biochemical pActivity 9.3; cellular pActivity 9.31)
CYCLOTHEONAMIDE E4: F2 (biochemical pActivity 8.13)
CYCLOTHEONAMIDE E: F2 (biochemical pActivity 8.16)
CVS-1578: F2 (biochemical pActivity 8.21); PRSS1 (biochemical pActivity 6.1); F10 (biochemical pActivity 5.6)
DPOC-4088: F2 (biochemical pActivity 8.28)
L 371912: F2 (biochemical pActivity 8.3); PRSS1 (biochemical pActivity 4.96)
thrombin inhibitors, 3-D: F2 (biochemical pActivity 8.34); F10 (biochemical pActivity 4.1); PRSS2 (biochemical pActivity 5.6)
RWJ-445167: F2 (biochemical pActivity 8.4); F10 (biochemical pActivity 6.64)
PD128355: F2 (biochemical pActivity 8.49)
PD005081: F2 (biochemical pActivity 8.64)
PD184034: F2 (biochemical pActivity 8.82)
L 372460: F2 (biochemical pActivity 8.82); PRSS1 (biochemical pActivity 6.07)
PD005573: F2 (biochemical pActivity 8.92)
CVS-1123: F2 (biochemical pActivity 8.92); PRSS2 (biochemical pActivity 8.92); F10 (biochemical pActivity 6.52)
PD037741: F2 (biochemical pActivity 9.0)
Bbs-Arg-(D-Pip)-Gly-(SPHYEKVS)-Gly-Hir: F2 (biochemical pActivity 9.0)
PD040582: F2 (biochemical pActivity 9.04)
L-375052: F2 (biochemical pActivity 9.07); PRSS1 (biochemical pActivity 5.85)
CVS-2139: F2 (biochemical pActivity 9.25); F10 (biochemical pActivity 6.72); PRSS1 (biochemical pActivity 7.68)
Bbs-Arg-(D-Pip)-Gly-S-(GS)3-Gly-Hir: F2 (biochemical pActivity 9.3)
L 373890: F2 (biochemical pActivity 9.3); PRSS1 (biochemical pActivity 6.24)
RWJ-50353: F2 (biochemical pActivity 9.7); PRSS1 (biochemical pActivity 8.51)
PD140488: F2 (covalent; biochemical pActivity 4.0); F10 (covalent; biochemical pActivity 5.62); F7 (covalent; biochemical pActivity 5.84)
PD140492: F2 (covalent; biochemical pActivity 4.0); F7 (covalent; biochemical pActivity 6.7); F10 (covalent; biochemical pActivity 6.54)
PD140476: F2 (covalent; biochemical pActivity 4.66); F10 (covalent; biochemical pActivity 6.48); F7 (covalent; biochemical pActivity 6.62)
PD140490: F2 (covalent; biochemical pActivity 4.84); F7 (covalent; biochemical pActivity 6.64); F10 (covalent; biochemical pActivity 6.57)
PD140486: F2 (covalent; biochemical pActivity 4.92); F7 (covalent; biochemical pActivity 6.77); F10 (covalent; biochemical pActivity 6.8)
PD168281: F2 (covalent; biochemical pActivity 4.95); F10 (covalent; biochemical pActivity 5.5); F7 (covalent; biochemical pActivity 4.75)
PD168242: F2 (covalent; biochemical pActivity 4.98); F7 (covalent; biochemical pActivity 6.05); F10 (covalent; biochemical pActivity 6.27)
PD168267: F2 (covalent; biochemical pActivity 5.13); F7 (covalent; biochemical pActivity 5.89); F10 (covalent; biochemical pActivity 6.24)
PD168250: F2 (covalent; biochemical pActivity 5.34); F10 (covalent; biochemical pActivity 6.52); F7 (covalent; biochemical pActivity 6.24)
PD168275: F2 (covalent; biochemical pActivity 5.5); F7 (covalent; biochemical pActivity 6.12); F10 (covalent; biochemical pActivity 6.42)
PD168273: F2 (covalent; biochemical pActivity 5.77); F10 (covalent; biochemical pActivity 5.97); F7 (covalent; biochemical pActivity 5.74)
PRO-2000: F2 (inhibitor)
PD004910: F2 (inhibitor)
